GO0030517 negative regulation of axon extension
Homo sapiens, miEAA, miRWalk GO mature

microRNAs (21):
- hsa-miR-33a-5p
- hsa-miR-30c-5p
- hsa-miR-186-5p
- hsa-miR-296-3p
- hsa-miR-183-5p
- hsa-miR-320a-3p
- hsa-miR-34a-5p
- hsa-miR-192-5p
- hsa-miR-423-3p
- hsa-miR-101-3p
- hsa-miR-21-5p
- hsa-miR-32-5p
- hsa-miR-340-5p
- hsa-miR-16-5p
- hsa-miR-132-3p
- hsa-miR-26b-5p
- hsa-miR-29c-3p
- hsa-miR-148b-3p
- hsa-miR-215-5p
- hsa-miR-196a-5p
- hsa-miR-1296-5p
